Organism: Drosophila melanogaster
Source: TransmiR v3, ChIP-seq

Level 1: binding at a predicted promoter (167):
dme-mir-313, dme-mir-210, dme-mir-2b-1, dme-mir-9385, dme-mir-33, dme-mir-1013, dme-mir-4944, dme-mir-2280, dme-mir-4980, dme-mir-1005, dme-mir-310, dme-mir-315, dme-mir-4941, dme-mir-282, dme-mir-4971, dme-mir-305, dme-mir-306, dme-mir-4910, dme-mir-4983, dme-mir-7, dme-mir-998, dme-mir-279, dme-mir-2282, dme-mir-9381, dme-mir-31b,
dme-mir-79, dme-mir-125, dme-mir-4957, dme-mir-iab-8, dme-mir-932, dme-mir-971, dme-mir-317, dme-mir-4969, dme-mir-4984, dme-mir-4962, dme-mir-9382, dme-mir-969, dme-mir-4946, dme-mir-4981, dme-mir-4915, dme-mir-9388, dme-mir-972, dme-mir-4955, dme-mir-2a-2, dme-mir-9b, dme-mir-995, dme-mir-929, dme-mir-311, dme-mir-3643, dme-mir-2494,
dme-mir-1010, dme-mir-2492, dme-mir-996, dme-mir-92b, dme-mir-2281, dme-mir-4987, dme-mir-4951, dme-mir-991, dme-mir-10, dme-mir-2c, dme-mir-9384, dme-mir-9379, dme-mir-9c, dme-mir-9378, dme-mir-999, dme-mir-4975, dme-mir-9376, dme-mir-12, dme-mir-4914, dme-mir-4978, dme-mir-34, dme-mir-965, dme-mir-967, dme-mir-974, dme-mir-312,
dme-mir-4945, dme-mir-4974, dme-mir-9380, dme-mir-92a, dme-mir-278, dme-mir-2489, dme-mir-4967, dme-mir-4958, dme-let-7, dme-mir-9371, dme-mir-9377, dme-bantam, dme-mir-4913, dme-mir-4982, dme-mir-308, dme-mir-277, dme-mir-4948, dme-mir-2500, dme-mir-1012, dme-mir-982, dme-mir-955, dme-mir-283, dme-mir-11, dme-mir-4985, dme-mir-1000,
dme-mir-4949, dme-mir-4947, dme-mir-124, dme-mir-4961, dme-mir-13b-1, dme-mir-4968, dme-mir-4964, dme-mir-2496, dme-mir-4956, dme-mir-1016, dme-mir-1001, dme-mir-988, dme-mir-2498, dme-mir-1015, dme-mir-281-2, dme-mir-1, dme-mir-304, dme-mir-13b-2, dme-mir-307a, dme-mir-4970, dme-mir-4960, dme-mir-4965, dme-mir-284, dme-mir-2493, dme-mir-11182,
dme-mir-4972, dme-mir-997, dme-mir-375, dme-mir-4977, dme-mir-4912, dme-mir-184, dme-mir-10404, dme-mir-980, dme-mir-3641, dme-mir-1003, dme-mir-275, dme-mir-2495, dme-mir-303, dme-mir-276a, dme-mir-9369, dme-mir-9374, dme-mir-958, dme-mir-973, dme-mir-2501, dme-mir-263a, dme-mir-4940, dme-mir-4954, dme-mir-14, dme-mir-281-1, dme-mir-3644,
dme-mir-280, dme-mir-iab-4, dme-mir-3645, dme-mir-100, dme-mir-8, dme-mir-190, dme-mir-966, dme-mir-2b-2, dme-mir-4952, dme-mir-2a-1, dme-mir-9373, dme-mir-4943, dme-mir-2283, dme-mir-9370, dme-mir-4953, dme-mir-992, dme-mir-13a

Transcription factor: CTCF
